# peripheral nervous system

Organism: Drosophila melanogaster
Source: FlyBase phenotype annotations (phenotypic class, or the anatomical structure affected)
Further genes annotated only to more specific terms: 1463

The outer parts of the nervous system that perform sensory and motor functions.

Genes whose perturbation gives this phenotype (31):
- nrm (neuromusculin): nrm<165> PMID:28306121
- Nrg (Neuroglian): Nrg<l4> PMID:9058324; Nrg<l7> PMID:9058324
- Pex1 (Peroxin 1): Pex1<s4868> (embryonic stage 15) PMID:21669930
- E2f1 (E2F transcription factor 1): E2f1<91> PMID:7601349
- dmt (dalmatian): dmt<M288> PMID:8060613; dmt<I265> PMID:8060613; dmt<M572> PMID:8060613; 1 more
- gt (giant): gt<X11> PMID:2113845
- hth (homothorax): hth<dtl-S142204>; hth<dtl-S132307b>
- Raf (Raf oncogene): Raf<7> (maternal effect) PMID:2516795; Raf<11> (maternal effect) PMID:2516795; Raf<C2Z2> (maternal effect) PMID:2516795
- wan (wanderer): wan<J368> PMID:8060613; wan<K835> PMID:8060613
- Dll (Distal-less): Dll<unspecified>
- Su(H) (Suppressor of Hairless): Su(H)<2> (germline clone) PMID:7590238; Su(H)<8> (germline clone) PMID:7590238
- spi (spitz): spi<GR883> PMID:1644292; spi<IDB7> PMID:1644292
- l(2)23Ab (lethal (2) 23Ab): l(2)23Ab<T71> PMID:8001779; l(2)23Ab<58.2> PMID:8001779; l(2)23Ab<55.6> PMID:8001779
- numb (numb): numb<1> PMID:9169836
- oaf (out at first): oaf<T28> PMID:7768442; oaf<6.17> PMID:7768442; oaf<6.28> PMID:7768442
- zip (zipper): zip<2> PMID:3402433; zip<1> PMID:3402433
- barr (barren): barr<k04805> PMID:8978614; barr<k00310> PMID:8978614; barr<k14014> PMID:8978614; 4 more
- tgo (tango): tgo<F261> PMID:8060613; tgo<J68> PMID:8060613
- mas (masquerade): mas<154> PMID:8817456; mas<xs76> PMID:8817456; mas<x124> PMID:8817456
- ena (enabled): ena<GC9> PMID:7535279; ena<GC5> PMID:7535279; ena<GC12> PMID:7535279; 5 more
- hop (hopscotch): hop<Tum> PMID:14654218
- alpha-Man-Ia (alpha-Mannosidase class I a): α-Man-Ia<A122> PMID:7729592
- l(3)KX209 (lethal (3) KX209): l(3)KX209<1> PMID:28305666
- pros (prospero): pros<J76> PMID:8060613; pros<G421> PMID:8060613; pros<E67> PMID:8060613; 3 more
- Ddx56 (DEAD-box helicase 56): Ddx56<19Ff-7> PMID:2499511; Ddx56<17-62> PMID:2499511; Ddx56<19Ff-6> PMID:2499511
- spdo (sanpodo): spdo<K433> PMID:9550717; spdo<G104> PMID:9550717
- Ubx (Ultrabithorax): Ubx<MX17> PMID:7911774; Ubx<195> PMID:7911774; Ubx<Ia.hs> (conditional ts) PMID:7911774
- puc (puckered): puc<H246> PMID:8060613
- milt (milton): milt<92> PMID:12495622
- Stat92E (Signal-transducer and activator of transcription protein at 92E): Stat92E<06346> PMID:14654218
- misn (missensed): misn<L201> PMID:8060613; misn<K243> PMID:8060613; misn<E95> PMID:8060613; 2 more

Identifier: FBbt:00005098
Parent terms: is a organ system subdivision; part of nervous system
Child terms with annotated genes: PNS glial cell (304); rhabdomere (233); nerve (197); neuromuscular junction (329); eo neuron (74); multidendritic neuron (216); chordotonal neuron (50); adult peripheral nervous system (917); larval peripheral nervous system (452); olfactory receptor neuron (49)
